Organism: Homo sapiens
Source: miEAA, GO Annotations indirect mature

microRNAs (600):
hsa-miR-6895-3p, hsa-miR-6780a-5p, hsa-miR-6865-3p, hsa-miR-6886-5p, hsa-miR-192-5p, hsa-miR-6516-5p, hsa-miR-218-5p, hsa-miR-200b-3p, hsa-miR-191-5p, hsa-miR-4450, hsa-miR-338-3p, hsa-miR-4804-3p, hsa-miR-4723-5p, hsa-miR-6780b-5p, hsa-miR-9500, hsa-miR-4423-5p, hsa-miR-4756-3p, hsa-miR-3911, hsa-miR-6780a-3p, hsa-miR-545-5p, hsa-miR-4779, hsa-miR-4649-3p, hsa-miR-4690-3p, hsa-miR-1343-5p, hsa-miR-128-3p,
hsa-miR-603, hsa-miR-4434, hsa-miR-142-3p, hsa-miR-136-3p, hsa-miR-1245a, hsa-miR-4328, hsa-miR-3614-5p, hsa-miR-4665-5p, hsa-miR-922, hsa-miR-4736, hsa-miR-4435, hsa-miR-1247-5p, hsa-miR-148a-3p, hsa-miR-655-5p, hsa-miR-4292, hsa-miR-4710, hsa-miR-631, hsa-miR-618, hsa-miR-29c-3p, hsa-miR-2467-5p, hsa-miR-548s, hsa-miR-208a-5p, hsa-miR-6133, hsa-miR-4447, hsa-miR-6086,
hsa-miR-629-5p, hsa-miR-7109-5p, hsa-miR-5692a, hsa-miR-1294, hsa-miR-6763-5p, hsa-miR-5572, hsa-miR-6740-3p, hsa-miR-122-5p, hsa-miR-6127, hsa-miR-4472, hsa-miR-4689, hsa-miR-5093, hsa-miR-764, hsa-miR-640, hsa-miR-497-5p, hsa-miR-5011-5p, hsa-miR-22-3p, hsa-miR-4723-3p, hsa-miR-495-3p, hsa-miR-6790-3p, hsa-miR-4316, hsa-miR-6761-5p, hsa-miR-485-5p, hsa-miR-5002-3p, hsa-miR-1976,
hsa-miR-29b-3p, hsa-miR-23b-5p, hsa-miR-6884-5p, hsa-let-7c-5p, hsa-miR-92b-3p, hsa-miR-186-5p, hsa-miR-429, hsa-miR-126-3p, hsa-miR-371a-5p, hsa-miR-4797-3p, hsa-miR-130a-3p, hsa-miR-7850-5p, hsa-miR-4728-5p, hsa-miR-6742-5p, hsa-miR-7111-5p, hsa-miR-1264, hsa-miR-7157-3p, hsa-miR-106b-5p, hsa-miR-935, hsa-miR-3934-5p, hsa-miR-6867-5p, hsa-miR-10a-5p, hsa-miR-6083, hsa-miR-5004-3p, hsa-miR-6881-3p,
hsa-miR-6513-3p, hsa-miR-6722-3p, hsa-miR-3646, hsa-miR-4789-5p, hsa-miR-7847-3p, hsa-miR-511-5p, hsa-miR-152-3p, hsa-miR-132-3p, hsa-miR-1252-3p, hsa-miR-3119, hsa-miR-190a-3p, hsa-miR-624-3p, hsa-miR-6879-5p, hsa-miR-320a-3p, hsa-miR-526b-5p, hsa-miR-6844, hsa-miR-5586-3p, hsa-miR-450a-1-3p, hsa-miR-4438, hsa-miR-3183, hsa-miR-4667-5p, hsa-miR-6081, hsa-miR-4260, hsa-miR-6737-3p, hsa-miR-625-5p,
hsa-miR-7703, hsa-miR-636, hsa-miR-6883-5p, hsa-miR-5197-3p, hsa-miR-3199, hsa-miR-20b-5p, hsa-miR-4762-3p, hsa-miR-4720-3p, hsa-miR-455-3p, hsa-miR-887-5p, hsa-miR-3612, hsa-miR-378g, hsa-miR-6750-5p, hsa-miR-130b-5p, hsa-miR-3175, hsa-miR-432-3p, hsa-miR-484, hsa-miR-4678, hsa-miR-4691-5p, hsa-miR-32-5p, hsa-miR-7151-3p, hsa-miR-2116-3p, hsa-miR-1827, hsa-miR-5189-5p, hsa-miR-4700-5p,
hsa-miR-4307, hsa-miR-6849-3p, hsa-miR-372-5p, hsa-miR-548aw, hsa-miR-98-5p, hsa-miR-4685-5p, hsa-miR-3975, hsa-miR-10b-5p, hsa-miR-331-5p, hsa-miR-6831-3p, hsa-miR-1228-3p, hsa-miR-4486, hsa-miR-511-3p, hsa-miR-4722-5p, hsa-miR-527, hsa-miR-200c-3p, hsa-miR-21-5p, hsa-miR-6875-5p, hsa-miR-4677-3p, hsa-miR-1910-3p, hsa-let-7e-5p, hsa-let-7b-5p, hsa-miR-378a-3p, hsa-miR-4703-5p, hsa-miR-6821-3p,
hsa-miR-591, hsa-miR-5187-3p, hsa-miR-612, hsa-miR-4724-5p, hsa-miR-7158-5p, hsa-miR-1180-3p, hsa-miR-6843-3p, hsa-miR-145-5p, hsa-miR-24-3p, hsa-miR-1207-5p, hsa-miR-5580-3p, hsa-miR-4667-3p, hsa-miR-760, hsa-miR-4659a-3p, hsa-miR-5008-3p, hsa-miR-3665, hsa-miR-548x-5p, hsa-miR-548aj-5p, hsa-miR-1301-3p, hsa-let-7f-5p, hsa-miR-3688-5p, hsa-miR-5689, hsa-miR-6721-5p, hsa-miR-27a-5p, hsa-miR-370-5p,
hsa-miR-548an, hsa-miR-7705, hsa-miR-26b-5p, hsa-miR-486-3p, hsa-miR-6834-5p, hsa-miR-588, hsa-miR-494-3p, hsa-miR-6872-3p, hsa-miR-6077, hsa-miR-17-3p, hsa-miR-572, hsa-miR-1292-3p, hsa-miR-7515, hsa-miR-128-1-5p, hsa-miR-4769-5p, hsa-miR-95-5p, hsa-miR-4538, hsa-miR-7113-3p, hsa-miR-7113-5p, hsa-miR-6502-3p, hsa-miR-6805-5p, hsa-miR-4764-3p, hsa-miR-377-5p, hsa-miR-216b-3p, hsa-miR-153-3p,
hsa-miR-6889-3p, hsa-miR-376b-3p, hsa-miR-664a-3p, hsa-miR-4500, hsa-miR-200b-5p, hsa-miR-365b-5p, hsa-let-7a-5p, hsa-miR-1252-5p, hsa-miR-548f-5p, hsa-miR-92a-3p, hsa-miR-885-5p, hsa-miR-6799-5p, hsa-miR-1247-3p, hsa-miR-4455, hsa-miR-2276-5p, hsa-miR-129-2-3p, hsa-miR-122-3p, hsa-miR-532-3p, hsa-miR-328-3p, hsa-miR-3123, hsa-miR-3064-3p, hsa-miR-4701-5p, hsa-miR-6851-5p, hsa-miR-4763-3p, hsa-miR-4764-5p,
hsa-miR-1236-5p, hsa-miR-711, hsa-miR-744-5p, hsa-miR-5693, hsa-miR-183-5p, hsa-miR-208b-5p, hsa-miR-3667-3p, hsa-miR-199a-5p, hsa-miR-371b-5p, hsa-miR-766-5p, hsa-miR-4266, hsa-miR-4756-5p, hsa-miR-1255b-2-3p, hsa-miR-6818-3p, hsa-miR-367-3p, hsa-miR-181b-5p, hsa-miR-362-3p, hsa-miR-367-5p, hsa-miR-205-5p, hsa-miR-373-5p, hsa-miR-181c-5p, hsa-miR-361-3p, hsa-miR-4325, hsa-miR-6815-5p, hsa-miR-1-3p,
hsa-miR-29c-5p, hsa-miR-1231, hsa-miR-5571-5p, hsa-miR-4784, hsa-miR-6751-5p, hsa-miR-6849-5p, hsa-miR-4698, hsa-miR-642a-5p, hsa-miR-503-5p, hsa-miR-16-1-3p, hsa-miR-1250-3p, hsa-miR-6752-5p, hsa-miR-587, hsa-miR-4654, hsa-miR-126-5p, hsa-miR-4659b-3p, hsa-miR-873-5p, hsa-miR-6808-5p, hsa-miR-4632-3p, hsa-miR-4258, hsa-miR-7853-5p, hsa-miR-670-3p, hsa-miR-4261, hsa-miR-5685, hsa-miR-3126-5p,
hsa-miR-4507, hsa-miR-4524a-5p, hsa-miR-6837-5p, hsa-miR-1202, hsa-miR-5196-5p, hsa-miR-6814-3p, hsa-miR-944, hsa-miR-4753-3p, hsa-miR-30a-3p, hsa-miR-7-5p, hsa-miR-129-1-3p, hsa-miR-1321, hsa-miR-6134, hsa-miR-6825-5p, hsa-miR-23a-5p, hsa-miR-6856-5p, hsa-miR-4469, hsa-miR-30e-3p, hsa-miR-424-5p, hsa-miR-183-3p, hsa-miR-3184-3p, hsa-miR-518a-5p, hsa-miR-548g-5p, hsa-miR-3659, hsa-miR-6500-3p,
hsa-miR-4739, hsa-miR-3919, hsa-miR-4693-3p, hsa-miR-30d-3p, hsa-miR-542-3p, hsa-let-7d-5p, hsa-miR-6792-3p, hsa-miR-6740-5p, hsa-miR-1470, hsa-miR-3691-5p, hsa-miR-4713-5p, hsa-miR-4644, hsa-miR-27a-3p, hsa-miR-3689c, hsa-miR-3615, hsa-miR-6818-5p, hsa-miR-6778-3p, hsa-miR-155-5p, hsa-miR-4725-3p, hsa-miR-4271, hsa-miR-6848-3p, hsa-miR-5186, hsa-miR-3913-5p, hsa-miR-3689b-3p, hsa-miR-6817-3p,
hsa-miR-148b-3p, hsa-miR-150-5p, hsa-miR-6878-5p, hsa-miR-6785-5p, hsa-miR-1207-3p, hsa-miR-4535, hsa-miR-6513-5p, hsa-miR-6870-5p, hsa-miR-6747-3p, hsa-miR-9-5p, hsa-miR-4768-5p, hsa-miR-149-3p, hsa-miR-6789-3p, hsa-miR-15a-5p, hsa-miR-646, hsa-miR-103b, hsa-miR-650, hsa-miR-1267, hsa-miR-19a-3p, hsa-miR-124-3p, hsa-miR-6873-3p, hsa-miR-200a-5p, hsa-miR-26a-5p, hsa-miR-221-3p, hsa-miR-491-5p,
hsa-miR-3689d, hsa-miR-410-3p, hsa-miR-378a-5p, hsa-miR-1227-3p, hsa-miR-2355-5p, hsa-miR-5684, hsa-miR-2467-3p, hsa-miR-3122, hsa-miR-6892-3p, hsa-miR-153-5p, hsa-miR-202-3p, hsa-miR-8079, hsa-miR-20a-5p, hsa-miR-6790-5p, hsa-miR-578, hsa-miR-516a-3p, hsa-miR-6871-5p, hsa-miR-6833-3p, hsa-miR-3689a-3p, hsa-miR-6501-5p, hsa-miR-550a-5p, hsa-miR-5703, hsa-miR-3714, hsa-miR-6715b-3p, hsa-let-7c-3p,
hsa-miR-5092, hsa-let-7g-5p, hsa-miR-30a-5p, hsa-miR-6839-3p, hsa-miR-224-3p, hsa-miR-6822-5p, hsa-miR-4695-5p, hsa-miR-6755-5p, hsa-miR-154-3p, hsa-miR-6803-5p, hsa-miR-3120-5p, hsa-miR-25-3p, hsa-miR-6830-5p, hsa-miR-4477a, hsa-miR-5010-5p, hsa-miR-616-5p, hsa-miR-146a-5p, hsa-miR-8059, hsa-miR-939-5p, hsa-miR-940, hsa-miR-4529-5p, hsa-miR-513a-5p, hsa-miR-1193, hsa-miR-5688, hsa-miR-144-3p,
hsa-miR-885-3p, hsa-miR-206, hsa-miR-659-5p, hsa-miR-3924, hsa-miR-3652, hsa-miR-3649, hsa-miR-514a-3p, hsa-miR-6875-3p, hsa-miR-500a-5p, hsa-miR-582-3p, hsa-miR-5189-3p, hsa-miR-744-3p, hsa-miR-6838-5p, hsa-miR-203b-3p, hsa-miR-6129, hsa-miR-6872-5p, hsa-miR-4436b-5p, hsa-miR-181a-5p, hsa-miR-1285-3p, hsa-miR-6893-5p, hsa-miR-3940-5p, hsa-miR-6727-3p, hsa-miR-127-3p, hsa-miR-3187-5p, hsa-miR-8052,
hsa-miR-7153-5p, hsa-miR-30b-3p, hsa-miR-504-3p, hsa-miR-6791-5p, hsa-miR-4427, hsa-miR-4707-3p, hsa-miR-1277-5p, hsa-miR-4453, hsa-miR-7854-3p, hsa-miR-7111-3p, hsa-miR-363-3p, hsa-miR-1273h-5p, hsa-miR-5584-5p, hsa-miR-3150a-3p, hsa-miR-3937, hsa-miR-1251-5p, hsa-miR-4776-5p, hsa-miR-514b-3p, hsa-miR-651-3p, hsa-miR-34a-5p, hsa-miR-33a-3p, hsa-miR-204-5p, hsa-miR-34b-3p, hsa-miR-3661, hsa-miR-125a-3p,
hsa-miR-6760-5p, hsa-miR-1275, hsa-miR-4487, hsa-miR-3972, hsa-miR-1256, hsa-miR-5193, hsa-miR-4680-3p, hsa-miR-890, hsa-miR-8485, hsa-miR-330-3p, hsa-miR-504-5p, hsa-miR-7109-3p, hsa-miR-181d-5p, hsa-miR-19b-3p, hsa-miR-103a-3p, hsa-miR-7110-3p, hsa-miR-146b-5p, hsa-let-7i-5p, hsa-miR-4264, hsa-miR-4433a-3p, hsa-miR-6807-5p, hsa-miR-185-5p, hsa-miR-487b-3p, hsa-miR-4516, hsa-miR-93-5p,
hsa-miR-23b-3p, hsa-miR-155-3p, hsa-miR-593-3p, hsa-miR-4722-3p, hsa-miR-1302, hsa-miR-1238-3p, hsa-miR-374b-5p, hsa-miR-891a-3p, hsa-miR-4525, hsa-miR-215-5p, hsa-miR-628-3p, hsa-miR-4539, hsa-miR-6858-5p, hsa-miR-4433b-3p, hsa-miR-4768-3p, hsa-miR-3124-3p, hsa-miR-195-5p, hsa-miR-4795-3p, hsa-miR-4298, hsa-miR-6769b-3p, hsa-miR-6865-5p, hsa-miR-376c-3p, hsa-miR-4524b-5p, hsa-miR-3151-5p, hsa-miR-6779-5p,
hsa-miR-6757-3p, hsa-miR-139-5p, hsa-miR-4279, hsa-miR-522-3p, hsa-miR-4635, hsa-miR-101-3p, hsa-miR-1909-3p, hsa-miR-6499-3p, hsa-miR-2909, hsa-miR-6793-3p, hsa-miR-4658, hsa-miR-339-5p, hsa-miR-6758-5p, hsa-miR-6732-3p, hsa-miR-105-5p, hsa-miR-3681-5p, hsa-miR-6860, hsa-miR-6511a-5p, hsa-miR-6130, hsa-miR-4452, hsa-miR-376a-3p, hsa-miR-16-5p, hsa-miR-4430, hsa-miR-3188, hsa-miR-4641,
hsa-miR-365a-5p, hsa-miR-5698, hsa-miR-8089, hsa-miR-154-5p, hsa-miR-1260b, hsa-miR-3613-3p, hsa-miR-765, hsa-miR-329-3p, hsa-miR-6749-3p, hsa-miR-129-5p, hsa-miR-1468-3p, hsa-miR-3135b, hsa-miR-4458, hsa-miR-335-5p, hsa-miR-27b-3p, hsa-miR-1537-3p, hsa-miR-7150, hsa-miR-4306, hsa-miR-615-3p, hsa-miR-3619-3p, hsa-miR-6715a-3p, hsa-miR-7106-5p, hsa-miR-4257, hsa-miR-6852-5p, hsa-miR-8064,
hsa-miR-548m, hsa-miR-3154, hsa-miR-4747-5p, hsa-miR-3685, hsa-miR-3942-5p, hsa-miR-6796-5p, hsa-miR-31-5p, hsa-miR-143-5p, hsa-miR-580-5p, hsa-miR-3187-3p, hsa-miR-5003-5p, hsa-miR-574-5p, hsa-miR-3194-5p, hsa-miR-7155-3p, hsa-miR-6770-5p, hsa-miR-15b-5p, hsa-miR-3150b-3p, hsa-miR-4731-5p, hsa-miR-3941, hsa-miR-4510, hsa-miR-6516-3p, hsa-miR-4471, hsa-miR-324-3p, hsa-miR-6124, hsa-miR-374a-5p

microRNA set: frizzled binding (GO:0005109)
